perichondral ossification
Danio rerio, Gene Ontology annotations

Intramembranous ossification from the surface of a cartilage element as the perichondrium becomes a periosteum, without replacement of cartilage.

Identifier: GO:0036073
Parent terms: is a intramembranous ossification
Aspect: biological process
Evidence codes: IMP mutant phenotype

Genes annotated directly (1):
- hdac4 (histone deacetylase 4): acts upstream of or within, IMP (occurs in chondrocyte) PMID:30643696
